Relations of Homo sapiens COP1 in curated interaction databases, through Pathway Commons

COP1 interacts with ACACA (BioGRID) [PMID 37689310]; ACACB (BioGRID) [PMID 33961781, 37689310]; ADSL (BioGRID) [PMID 37689310]; AGGF1 (IntAct/BioGRID) [PMID 28514442, 33961781, 37689310]; AHDC1 (BioGRID) [PMID 37689310]; ALDH18A1 (BioGRID) [PMID 37689310]; APBA3 (BioGRID) [PMID 33961781]; ARG1 (BioGRID) [PMID 37689310]; ARGLU1 (BioGRID) [PMID 37689310]; ARHGEF10L (BioGRID) [PMID 33961781]; ARL6IP4 (BioGRID) [PMID 37689310]; ASXL2 (BioGRID) [PMID 33995658]; ATF2 (BIND) [PMID 15546613]; ATF3 (BioGRID) [PMID 37689310]; ATF6 (IntAct/BioGRID) [PMID 25609649, 33961781]; ATM (IntAct) [PMID 20843328]; ATP23 (BioGRID) [PMID 33961781]; ATP5F1A (BioGRID) [PMID 37689310]; ATP5PO (IntAct/BioGRID) [PMID 30021884]; ATXN7L1 (BioGRID) [PMID 33961781]; BOLA2 (BioGRID) [PMID 37689310]; BOLA2B (BioGRID) [PMID 37689310]; BRINP1 (BioGRID) [PMID 37689310]; BRIP1 (BioGRID) [PMID 37689310]; BTBD2 (BioGRID) [PMID 19295130].
COP1 interacts with BTF3 (BioGRID) [PMID 37689310]; CAD (BioGRID) [PMID 37689310]; CAND1 (BioGRID) [PMID 37689310]; CAPN15 (BioGRID) [PMID 37689310]; CCDC88A (BioGRID) [PMID 37689310]; CCN1 (BioGRID) [PMID 37689310]; CCT2 (IntAct/BioGRID) [PMID 16497536, 28514442, 33961781, 37689310]; CCT3 (IntAct/BioGRID) [PMID 16497536, 28514442, 33961781, 37689310]; CCT4 (BioGRID) [PMID 16497536, 24298020, 37689310]; CCT5 (BioGRID) [PMID 16497536, 37689310]; CCT6A (IntAct/BioGRID) [PMID 16497536, 28514442, 33961781]; CCT6B (IntAct/BioGRID) [PMID 28514442, 33961781]; CCT7 (IntAct/BioGRID) [PMID 16497536, 28514442, 33961781]; CCT8 (BioGRID) [PMID 16497536]; CDK6 (BioGRID) [PMID 37689310]; CDKN1B (BioGRID) [PMID 26254224]; CEBPA (BioGRID) [PMID 30692133]; CEP164 (IntAct/BioGRID) [PMID 28514442, 33961781]; CEP170 (IntAct) [PMID 35709258]; CHGA (BioGRID) [PMID 33961781]; CLASRP (BioGRID) [PMID 37689310]; CMTM5 (BioGRID) [PMID 33961781]; COPS2 (BioGRID) [PMID 12466024, 19295130]; COPS3 (BioGRID) [PMID 19295130]; COPS4 (BioGRID) [PMID 19295130].
COP1 interacts with COPS5 (BioGRID) [PMID 19295130]; COPS6 (IntAct/BioGRID) [PMID 19295130, 21625211, 33101846]; COPS7A (BioGRID) [PMID 19295130]; COPS7B (BioGRID) [PMID 19295130]; COPS8 (BioGRID) [PMID 12466024, 19295130]; CRTC2 (BioGRID) [PMID 17805301]; CSRP2 (BioGRID) [PMID 37689310]; CUL1 (BioGRID) [PMID 19295130]; CUL2 (BioGRID) [PMID 19295130]; CUL3 (BioGRID) [PMID 19295130]; CUL4A (IntAct/BioGRID/HPRD) [PMID 14739464, 17041588, 17079684, 19295130, 21145461, 25117710 and 2 more]; CUL4B (IntAct/BioGRID/HPRD) [PMID 17041588, 19295130, 31973889]; DARS1 (BioGRID) [PMID 37689310]; DAXX (BioGRID) [PMID 37689310]; DCAF1 (BioGRID) [PMID 19295130, 37689310]; DCAF11 (BioGRID) [PMID 19295130]; DCD (BioGRID) [PMID 37689310]; DDA1 (IntAct/BioGRID) [PMID 19295130, 25117710, 31155351, 33961781]; DDB1 (IntAct/BioGRID) [PMID 14739464, 16949367, 17041588, 17079684, 19295130, 25117710 and 4 more]; DDB2 (BioGRID) [PMID 19295130]; DDX17 (BioGRID) [PMID 37689310]; DDX20 (BioGRID) [PMID 37689310]; DET1 (BIND/IntAct/BioGRID/HPRD) [PMID 14739464, 17452440, 21572435, 25117710, 28514442, 30692133 and 4 more]; DHRS2 (BioGRID) [PMID 37689310]; DMC1 (BioGRID) [PMID 26186194, 33961781].
COP1 interacts with DSC1 (BioGRID) [PMID 37689310]; DSG1 (BioGRID) [PMID 37689310]; DSP (BioGRID) [PMID 37689310]; DTL (HPRD) [PMID 17041588]; DVL1 (BioGRID) [PMID 37689310]; DYNLL1 (BioGRID) [PMID 37689310]; E2F1 (BIND) [PMID 11799066, 11799067, 15706352, 15731768]; E2F2 (BIND) [PMID 15706352]; E2F3 (BIND) [PMID 15706352]; E2F4 (BIND) [PMID 11799066, 11799067, 15525513, 15706352, 15782160, 15861133]; EED (HPRD) [PMID 17041588]; EGR2 (BIND) [PMID 11909874]; EGR3 (BIND) [PMID 11909874]; EIF2AK4 (BioGRID) [PMID 37689310]; ELAVL1 (BioGRID) [PMID 19322201]; ELOB (BioGRID) [PMID 19295130]; ENTR1 (BioGRID) [PMID 37689310]; ERCC8 (BioGRID) [PMID 19295130]; ETS1 (IntAct/BioGRID) [PMID 25117710]; ETS2 (IntAct/BioGRID) [PMID 25117710, 26496610, 26871468]; ETV1 (IntAct/DIP/BioGRID) [PMID 20062082, 21572435, 25117710, 26186194, 28514442, 33961781]; ETV4 (IntAct/BioGRID) [PMID 20062082, 21572435, 25117710, 28373072, 35140242, 37689310]; ETV5 (IntAct/BioGRID) [PMID 20062082, 21572435, 25117710, 26186194, 28514442, 33911083 and 3 more]; FAM120B (IntAct/BioGRID) [PMID 28514442, 33961781]; FAM193A (BioGRID) [PMID 37689310].
COP1 interacts with FASN (BioGRID) [PMID 34231239]; FBL (BioGRID) [PMID 37689310]; FLNA (BioGRID) [PMID 37689310]; FN3KRP (BioGRID) [PMID 37689310]; FOS (IntAct/BioGRID) [PMID 25609649, 26186194, 26496610, 28514442, 33961781, 35140242]; FOSB (BioGRID) [PMID 33961781]; FOSL1 (BioGRID) [PMID 33961781]; FOSL2 (IntAct/BioGRID) [PMID 26186194, 26496610, 28514442, 33961781]; FOXM1 (BIND) [PMID 15654331]; FOXO1 (BioGRID) [PMID 18815134]; FOXO4 (BioGRID) [PMID 33101846]; GAPDH (BioGRID) [PMID 37689310]; GATA2 (BioGRID) [PMID 36251994]; GLI2 (BioGRID) [PMID 37689310]; GLRX (BioGRID) [PMID 37689310]; GNB2 (BioGRID) [PMID 37689310]; GRWD1 (IntAct) [PMID 17041588]; H1-2 (BioGRID) [PMID 37689310]; H1-4 (BioGRID) [PMID 37689310]; HERC5 (BioGRID) [PMID 35671810]; HLTF (BioGRID) [PMID 37689310]; HSP90AB2P (BioGRID) [PMID 37689310]; HSPA2 (BioGRID) [PMID 16497536]; HSPA6 (BioGRID) [PMID 16497536]; HSPA8 (BioGRID) [PMID 16497536].
COP1 interacts with HSPD1 (BioGRID) [PMID 37689310]; IARS1 (BioGRID) [PMID 37689310]; IGFL1 (BioGRID) [PMID 33961781]; IL1A (BioGRID) [PMID 33961781]; INTS4 (BioGRID) [PMID 37689310]; JARID2 (BIND) [PMID 15542826]; JPH1 (IntAct/BioGRID) [PMID 28514442, 33961781]; JUN (BIND/IntAct/BioGRID/HPRD) [PMID 12615916, 14739464, 15546613, 15994960, 25117710, 25609649 and 6 more]; JUNB (IntAct/BioGRID) [PMID 25117710, 28514442, 33961781]; JUND (IntAct/BioGRID/HPRD) [PMID 12615916, 23289756, 37689310]; KAT6A (BioGRID) [PMID 33995658]; KDM5A (BIND) [PMID 15949438]; KEAP1 (BioGRID) [PMID 37689310]; KHDRBS2 (IntAct/BioGRID) [PMID 28514442, 33961781]; KIF15 (BioGRID) [PMID 37689310]; KIF20B (BioGRID) [PMID 37689310]; KIN (BioGRID) [PMID 37689310]; KLHL42 (BioGRID) [PMID 19295130]; KNL1 (BioGRID) [PMID 37689310]; KPNA2 (BioGRID) [PMID 37689310]; KPNA3 (BioGRID) [PMID 37689310]; KPNA4 (BioGRID) [PMID 37689310]; LANCL2 (BioGRID) [PMID 37689310]; LDAF1 (BioGRID) [PMID 33961781]; LGALS1 (BioGRID) [PMID 37689310].
COP1 interacts with LPIN1 (BioGRID) [PMID 37689310]; LPIN2 (BioGRID) [PMID 37689310]; LPIN3 (BioGRID) [PMID 37689310]; LRR1 (BioGRID) [PMID 19295130]; LRRC40 (BioGRID) [PMID 37689310]; LRRIQ1 (BioGRID) [PMID 37689310]; LUC7L2 (BioGRID) [PMID 37689310]; MACROH2A1 (BioGRID) [PMID 37689310]; MAD1L1 (BioGRID) [PMID 37689310]; MAP7 (BioGRID) [PMID 33961781]; MAPK1 (IntAct/BioGRID) [PMID 31980649]; MBD1 (BIND) [PMID 14633992]; MCM3AP (BioGRID) [PMID 37689310]; MCM5 (BioGRID) [PMID 37689310]; MCM7 (BioGRID) [PMID 37689310]; MDM2 (BioGRID) [PMID 20333547]; MDM4 (BioGRID) [PMID 20333547]; MECP2 (BIND) [PMID 14633992]; MED6 (BIND) [PMID 15808511]; METTL14 (BioGRID) [PMID 34586732]; MLF1 (BioGRID) [PMID 29296815]; MLLT11 (BioGRID) [PMID 37689310]; MSRB3 (BioGRID) [PMID 37689310]; MTCL2 (BioGRID) [PMID 33961781]; MTHFD1 (BioGRID) [PMID 37689310].
COP1 interacts with MTHFD1L (BioGRID) [PMID 37689310]; MVP (IntAct/BioGRID) [PMID 15994960, 25117710, 33961781]; MYCBP2 (BioGRID) [PMID 37689310]; MYO1C (BioGRID) [PMID 37689310]; MYO9A (BioGRID) [PMID 37689310]; NBR1 (BioGRID) [PMID 37689310]; NCOR2 (BioGRID) [PMID 37689310]; NDC80 (BioGRID) [PMID 37689310]; NFIL3 (IntAct/BioGRID) [PMID 28514442, 33961781, 37689310]; NFKBIA (BioGRID) [PMID 34646775]; NOB1 (BioGRID) [PMID 37689310]; NOSIP (BioGRID) [PMID 37689310]; NUP88 (BioGRID) [PMID 37689310]; OGT (BioGRID) [PMID 37689310]; PARP1 (BIND) [PMID 15808511]; PARP4 (IntAct/BioGRID) [PMID 25117710, 33961781]; PCCB (BioGRID) [PMID 37689310]; PCDH9 (BioGRID) [PMID 35084653]; PCID2 (BioGRID) [PMID 37689310]; PCK2 (BioGRID) [PMID 37689310]; PDIA3 (BioGRID) [PMID 37689310]; PDIA6 (BioGRID) [PMID 37689310]; PFDN6 (BioGRID) [PMID 37689310]; PFN2 (BioGRID) [PMID 37689310]; PHB1 (BioGRID) [PMID 37689310].
COP1 interacts with PHGDH (BioGRID) [PMID 37689310]; PIAS1 (BioGRID) [PMID 37689310]; PLEKHA5 (BioGRID) [PMID 37689310]; PLPBP (BioGRID) [PMID 37689310]; PML (BioGRID) [PMID 37689310]; PNPLA2 (BioGRID) [PMID 27658392]; POLD1 (BioGRID) [PMID 37689310]; POLH (BioGRID) [PMID 37689310]; POLR2A (BIND) [PMID 15899964]; PPIP5K1 (BioGRID) [PMID 37689310]; PPP2CA (IntAct/BioGRID) [PMID 28514442, 33961781]; PPP2R1B (BioGRID) [PMID 33961781]; PPP2R2A (BioGRID) [PMID 33961781, 37689310]; PPP2R2D (IntAct/BioGRID) [PMID 28514442, 33961781]; PPP4R1 (BioGRID) [PMID 37689310]; PRDX2 (BioGRID) [PMID 37689310]; PRMT1 (BioGRID) [PMID 37689310]; PTCD2 (BioGRID) [PMID 33961781]; PTPDC1 (BioGRID) [PMID 33961781]; PTPN1 (BioGRID) [PMID 23439647]; PTPN11 (BioGRID) [PMID 23269672]; PYCR1 (BioGRID) [PMID 37689310]; PYGB (BioGRID) [PMID 37689310]; RAB3GAP1 (BioGRID) [PMID 37689310]; RACK1 (BioGRID) [PMID 37689310].
COP1 interacts with RAD50 (BioGRID) [PMID 37689310]; RAD54L2 (BioGRID) [PMID 37689310]; RB1 (BIND) [PMID 15949438]; RB1CC1 (BioGRID) [PMID 23289756]; RBBP8 (BioGRID) [PMID 37689310]; RBL2 (BIND) [PMID 15525513, 15861133]; RBM11 (BioGRID) [PMID 37689310]; RBM39 (BioGRID) [PMID 37689310]; RBMX (BioGRID) [PMID 37689310]; RBX1 (BioGRID) [PMID 14739464, 19295130, 32041890]; RCC2 (BioGRID) [PMID 37689310]; RCHY1 (BioGRID) [PMID 20333547]; REG1A (BioGRID) [PMID 23269672]; RFC5 (BioGRID) [PMID 37689310]; RGPD5 (BioGRID) [PMID 37689310]; RGPD6 (BioGRID) [PMID 37689310]; RHOBTB1 (BIND) [PMID 15949438]; RNF168 (BioGRID) [PMID 37689310]; RNF213 (BioGRID) [PMID 37689310]; RNF216 (BioGRID) [PMID 37689310]; RNPS1 (BioGRID) [PMID 37689310]; RPL17 (BioGRID) [PMID 37689310]; RPL18 (BioGRID) [PMID 37689310]; RPL18A (BioGRID) [PMID 37689310]; RPL23 (BioGRID) [PMID 37689310].
COP1 interacts with RPL27A (BioGRID) [PMID 37689310]; RPL3 (BioGRID) [PMID 37689310]; RPL35 (BioGRID) [PMID 37689310]; RPL7A (BioGRID) [PMID 37689310]; RPL9 (BioGRID) [PMID 37689310]; RPL9P7 (BioGRID) [PMID 37689310]; RPL9P8 (BioGRID) [PMID 37689310]; RPS11 (BioGRID) [PMID 37689310]; RPS14 (BioGRID) [PMID 37689310]; RPS15A (BioGRID) [PMID 37689310]; RPS28 (BioGRID) [PMID 37689310]; RPS3 (BioGRID) [PMID 37689310]; RPS4X (BioGRID) [PMID 37689310]; RPS6 (BioGRID) [PMID 37689310]; RPS7 (BioGRID) [PMID 37689310]; RPS8 (BioGRID) [PMID 37689310]; RPS9 (BioGRID) [PMID 37689310]; S100A8 (BioGRID) [PMID 37689310]; S100PBP (BioGRID) [PMID 37689310]; SEC61B (HPRD) [PMID 17041588]; SENP1 (BioGRID) [PMID 33961781]; SENP6 (BioGRID) [PMID 37689310]; SEPSECS (IntAct/BioGRID) [PMID 28514442, 33961781]; SETX (BioGRID) [PMID 37689310]; SFN (IntAct/BioGRID) [PMID 20843328, 21625211].
COP1 interacts with SIMC1 (BioGRID) [PMID 37689310]; SIPA1 (HPRD) [PMID 11461903]; SIRT1 (BioGRID) [PMID 31125554]; SIX5 (BioGRID) [PMID 33961781]; SKP1 (BioGRID) [PMID 19295130]; SLC25A6 (BioGRID) [PMID 37689310]; SLF2 (BioGRID) [PMID 37689310]; SLX4 (BioGRID) [PMID 37689310]; SLX4IP (BioGRID) [PMID 37689310]; SMARCA4 (BIND) [PMID 15780937]; SMC4 (BioGRID) [PMID 37689310]; SNAP29 (BioGRID) [PMID 33961781]; SOX2 (BioGRID) [PMID 30405104]; SP100 (BioGRID) [PMID 37689310]; SPOP (IntAct/BioGRID) [PMID 28514442, 33961781]; SRRM2 (BioGRID) [PMID 37689310]; SRSF3 (BioGRID) [PMID 37689310]; SRSF7 (BioGRID) [PMID 37689310]; SSR4 (BioGRID) [PMID 37689310]; STAT3 (BioGRID) [PMID 27820701]; STK40 (IntAct/BioGRID) [PMID 26186194, 28089446, 28514442, 32707033, 33961781, 37689310]; TAF1 (BIND) [PMID 15899964, 15988478]; TAX1BP1 (IntAct/BioGRID) [PMID 28514442, 33961781, 37689310]; TBK1 (BioGRID) [PMID 37689310]; TBKBP1 (BioGRID) [PMID 37689310].
COP1 interacts with TBX5 (BioGRID) [PMID 35182466]; TCF12 (BioGRID) [PMID 37689310]; TCP1 (BioGRID) [PMID 16497536, 33961781]; TDP2 (BioGRID) [PMID 37689310]; TEP1 (BioGRID) [PMID 33961781]; THRA (BIND) [PMID 15808511]; TINAG (IntAct/BioGRID) [PMID 28514442, 33961781]; TK1 (BioGRID) [PMID 37689310]; TLE2 (HPRD) [PMID 17041588]; TP53 (BIND/IntAct/BioGRID/HPRD) [PMID 15103385, 16931761, 21625211, 23736031, 27534417, 29379285]; TPR (BioGRID) [PMID 32041890, 37689310]; TRAF3IP2 (BioGRID) [PMID 37689310]; TRIB1 (IntAct/BioGRID) [PMID 25117710, 27041596, 28089446, 28514442, 29296815, 30692133 and 2 more]; TRIB2 (IntAct/BioGRID) [PMID 25311538, 28514442, 32707033, 33961781, 34646775]; TRIB3 (IntAct/BioGRID) [PMID 21572435, 25117710, 26186194, 28514442, 30692133, 31125554 and 2 more]; TRIM25 (BioGRID) [PMID 29117863]; TRIML2 (BioGRID) [PMID 37689310]; TRIP13 (BioGRID) [PMID 37689310]; TSKS (IntAct/BioGRID) [PMID 28514442, 33961781]; TTK (BioGRID) [PMID 37689310]; TUBB (BioGRID) [PMID 37689310]; TUBB2B (BioGRID) [PMID 37689310]; TUBB4B (BioGRID) [PMID 37689310]; TUBB6 (BioGRID) [PMID 37689310]; TUBB8 (BioGRID) [PMID 37689310].
COP1 interacts with TUFM (BioGRID) [PMID 37689310]; TXN (BioGRID) [PMID 37689310]; TXNDC12 (BioGRID) [PMID 37689310]; TXNDC5 (BioGRID) [PMID 37689310]; TXNL1 (BioGRID) [PMID 37689310]; UBC (BioGRID) [PMID 37689310]; UBE2D1 (BioGRID) [PMID 21625211, 25117710]; UBE2D2 (BioGRID) [PMID 15103385, 16931761, 21625211]; UBE2D3 (BioGRID) [PMID 37689310]; UBE2E1 (BioGRID) [PMID 33961781]; UBE2E2 (BioGRID) [PMID 33961781]; UBE2L6 (BioGRID) [PMID 37689310]; UBR5 (BioGRID) [PMID 37689310]; UQCRC2 (BioGRID) [PMID 37689310]; USP53 (BioGRID) [PMID 37689310]; WASH3P (BioGRID) [PMID 33961781]; WASHC1 (BioGRID) [PMID 33961781]; WDCP (BioGRID) [PMID 37689310]; WDR5 (BioGRID) [PMID 17041588]; WHAMMP3 (BioGRID) [PMID 33961781]; WRNIP1 (BioGRID) [PMID 37689310]; YWHAB (BioGRID) [PMID 21135113]; YWHAZ (BioGRID) [PMID 20843328]; ZBTB33 (BIND) [PMID 15543138]; ZMYM1 (BioGRID) [PMID 37689310].
COP1 interacts with ZNF263 (IntAct/BioGRID) [PMID 28514442, 33961781]; ZNF384 (BioGRID) [PMID 37689310]; ZNF397 (IntAct/BioGRID) [PMID 26186194, 28514442, 33961781]; ZNF451 (BioGRID) [PMID 37689310]; ZNF608 (BioGRID) [PMID 37689310].
COP1 is in a complex with CUL4A (CORUM) [PMID 14739464]; DDB1 (CORUM) [PMID 14739464]; DET1 (CORUM) [PMID 14739464]; RBX1 (CORUM) [PMID 14739464].